# GO0042421 norepinephrine biosynthetic process

Organism: Mus musculus
Source: miEAA, miRWalk GO mature

microRNAs (2):
mmu-miR-15a-5p, mmu-miR-124-3p
